Gene list: NCI-H1568
Species: Homo sapiens
Database: Harmonizome dataset Klijn et al., Nat. Biotechnol., 2015 Cell Line Gene CNV Profiles
Description: disease: adenocarcinoma; non-small cell lung cancer (lung primary) (Cell Line Ontology, CLO_0008001)
Set type: cell line
Association: gene-cell line associations by copy number variation of gene across cell lines
Measurement: copy number variation by microarray

High copy number (1640):
LOC100133091, NEO1, POMZP3, HCN4, ACP6, DPYSL5, GJA5, LOC100132057, LINC01138, MIR5087, GPHRB, LOC284561, NBPF9, GJA8, IL27, APOBR, SULT1A1, SGF29, NUPR1, SULT1A2, NPIPB8, NPIPB9, CLN3, EIF3C, BCL9,
RAB10, CHRNA3, CHRNA5, PSMA4, HYKK, IREB2, MIR548Q, CAMK1D, MIR4480, MIR4481, FRMD4A, PRPF18, NUDT5, CDC123, CDNF, SUV39H2, HSPA14, SEC61A2, MIR548AK, LOC283070, CCDC3, APLNR, LRRC55, DCLRE1C, OR5B2,
OR5B12, OR5B21, PHYH, SEPHS1, OR4A15, FAM107B, DCLRE1CP1, OR5AR1, LOC643802, OR5AP2, OR5M1, CENPA, POU1F1, CHMP2B, MIR4795, LOC100506944, VGLL3, ZNF654, C3orf38, CGGBP1, OR5M10, HTR1F, HADHA, GAREM2, BEND7,
FCGR1CP, LOC388692, LOC645262, LOC100293748, PPIAL4C, LINC00869, FAM231D, LOC642441, NBPF14, OR4C15, OR4C16, PDE4DIP, OR5B17, OR5B3, UCMA, PTRHD1, MCM10, RNU6-6P, OR5AK4P, MIR4293, OR5M11, OPTN, MIR1265, ASXL2, OR5AK2,
MEIG1, OR9G1, OR9G9, DTNB, OR4A16, PML, STOML1, LOXL1-AS1, LOXL1, OR9G4, OR5M8, OR8U3, OR5M9, OR5M3, MIR4313, CIMAP1C, DNM1P35, LOC441728, LOC100505824, HYDIN2, NBPF12, SV2A, BOLA1, H2BC20P, H3C15,
H4C15, H2AC19, MTMR11, SF3B4, H2BC21, H2AC21, H2AC20, H2BC18, H3C13, H3C14, H4C14, FCGR1A, H2AC18, SMAD3, LINC00927, OTUD7B, OR5D14, OR5D13, OR5D18, OR5L1, OR5L2, AKTIP, OR5D16, RBL2, SCAPER,
OR8J1, OR8U9, OR8U8, OR8U1, OR8H1, OR8K3, OR8K1, OR5T1, OR5T3, OR5T2, OR5J2, OR8K5, OR8J3, OR8H3, MIR3713, TRIM51HP, CHD9, SEMA3A, DIS3L, LINC00593, CT62, ARIH1, LOC100130579, TIPIN, SCARNA14,
MAP2K1, SMAD6, SNORD16, SNAPC5, RPL4, SNORD18A, SNORD18C, SNORD18B, ZWILCH, MIR4512, LCTL, TMEM202, HEXA-AS1, HEXA, ADPGK, IQCH-AS1, ADPGK-AS1, HIGD2B, MIR630, GOLGA6B, LOC646670, BBS4, FAM228A, TLE3, MIR629,
LINC02908, FUT7, NPDC1, ENTPD2, MTHFS, IQCH, CSPG4, LOC728989, TMEM266, UBE2Q2, SAPCD2, FBXO22-AS1, FBXO22, MAN1B1, MAN1B1-DT, DPP7, UAP1L1, NRG4, ITSN2, ST20-MTHFS, AAGAB, NCOA1, UPK3B, MAP2K5, OR5I1, TRIM51,
LOC100507561, OR5W2, OR5AS1, OR5F1, OR8I2, OR7E5P, OR10AG1, OR8H2, ST20, ARHGEF7, MIR124-2HG, PDIA3P1, MIR124-2, PRKAB2, TRIM48, ISL2, ETFA, TYRO3P, FMO5, ANKRD13C-DT, CTH, FAM228B, LCE3E, LCE3D, LCE3A,
LCE3B, LCE3C, C15orf61, HYDIN, LOC100507630, CTSS, GOLPH3L, HORMAD1, MIR4655, LRRC49, OR4C6, LARP6, TEX29, MCF2L-AS1, THAP10, EPHA3, LOC401463, BHLHE22, CLCA1, LINC00624, CHD1L, CARS2, CIART, C1orf54, CA14,
APH1A, ANP32E, PLEKHO1, SKOR1, RNU6-1, RAB2A, GRIN1, TTPA, GGH, NAXD, BPNT2, RRS1-DT, RRS1, ING1, MRPS21, NKAIN3, CYP7B1, THSD4, VDAC2, COMTD1, LINC01301, RPRD2, CA8, PRPF3, VPS45,
RIPK2, ODF2L, CLCA2, SAMD8, RNF122, CCN1, TARS2, DUSP26, OR4S2, GMFB, CNIH1, CDKN3, NRG1, ABCA2, KAT6B, MIR548Y, YTHDF3, CGRRF1, ANKRD10, CELF6, COL4A2-AS1, PRECSIT, ANKRD10-IT1, MAGI2, SPRR2F,
SAMD13, UOX, PRKACB, PYGL, GSAP, ABHD12B, DDAH1, LOC646626, C1orf52, BCL10, ADGRL2, GPR137C, ECM1, FALEC, ENSA, SCRN1, ZNHIT6, LRRC8C-DT, ADHFE1, GEMIN8P4, ZNF326, LINC00648, ANKRD13C, LOC100505501, APTR,
LOC100505739, LOC402269, LRRC8D, OR4P4, OR4C11, ERO1A, PSMC6, SPRR2A, SPRR2E, SPRR2B, SSX2IP, CTBS, COL24A1, ADK, LRRC8C, SYDE2, ADAMTSL4, MCL1, MIR4257, PLEKHA8, GTF2B, KYAT3, RBMXL1, PKN2, LRRC8B,
WIPF3, PRDM14, CCDC146, GBP1P1, GBP6, PHTF2, OLAH, ZNF503-AS1, MIR4283-2, SPATA1, FLG, NEUROD6, GNPNAT1, MTERF3, STYX, LOC100506447, LOC100287834, NCOA2, TMX1, UQCRB, LINC01555, FKBP14, FGL2, RSBN1L, CKS1B,
PYGO2, SHC1, MIR4258, PBXIP1, LENEP, PRMT6, FLAD1, LOC286189, SULF1, LOC100506236, ZBTB7B, TMEM60, PTPN12, PMVK, PTDSS1, DCST2, SEC23A, GBP7, GBP4, GBP5, GBP2, GEMIN2, MIA2, RPL13AP17, EFNA1,
LINC00639, ZNF733P, LOC100287704, MIR4470, MYO16-AS1, LOC100288846, MAGI2-AS2, SAV1, FBXO33, SLCO5A1, MAGI2-AS3, ARNT, CTSK, GBP3, PREX2, UBE2Q1, DCST1, LOC100505666, DNAJC5B, SDCBPP2, NBPF6, CYP51A1, S100A4, S100A3, S100A2,
PRR15, GBP1, AKAP9, S100A5, CHRNB2, S100A6, S100A16, S100A7, S100A14, S100A13, MIR148A, S100A1, NBPF4, LOC400768, CACNA2D1, PMS2P9, LOC100505767, LINC02902, DTX2P1-UPK3BP1-PMS2P11, COBL, EFNA3, NTNG1, ADAM15, LINC02860, LPAR3,
PDE7A, PCLO, EFNA4, GRM3, GRB10, NUDT4B, NOTCH2NLA, VAV3-AS1, DLX5, DLX6, CREB5, NBPF10, S100A7P3, S100A7A, S100A8, FLJ20712, RNVU1-18, CD36, SNX10, DKFZP434F142, SLC25A24, S100A12, CHTOP, ILF2, SNAPIN,
HGF, LOC100288310, SP8, ADAR, KCNB2, DLX6-AS1, VAV3, ZFHX4-AS1, ZFHX4, VSTM2A, SEMA3C, GNAI1, LOC100506497, INTS4P2, LOC392232, CCT6A2P, LOC441242, SNORA22, NBPF15, TRIL, LOC645166, CA1, VWC2, SDHAF3, PPIAL4E,
PPIAL4F, FLJ37786, PKD1L1, DDC-AS1, SEM1, SEMA3E, DDC, SEPTIN7, ELAPOR2, COA1, SLC25A13, MIR3943, CA2, CA3, CPQ, LOC401357, GNAT3, MIR591, JPH1, ZNF804B, PPP1R17, S100A9, RBIS, LOC100507258, RAMP3,
HUS1, NPR1, TDRD10, CA13, LOC441204, JAZF1-AS1, NPSR1, LOC100288268, IKZF1, PPIAL4D, LOC100500773, GUSBP10, POU6F2, LOC100289196, FLJ39080, TRPA1, TRAM1, LOC100130849, PGLYRP4, LOC100287294, PKD1L1-AS1, LOC100506725, CHN2, ZNF92, ZNF479,
MIR4283-1, LOC401317, SEMA3D, LOC100506136, MIR2052, RIDA, LSM5, DYNC1I1, SUN3, STK17A, WFDC2, MCF2L, DNAH11, DKFZp434L192, PEX2, LOC100653233, RPL23P8, SHE, E2F5, LINC00265, MEGF11, NPY, LOC650226, HIBADH, AOAH,
LINC00525, RALA, LOC100130673, CROT, JAZF1, CDK14, TWIST1, FIGNL1, ABCB4, SPRR4, LINC00972, SLC27A3, INTS3, HERPUD2, ABCB5, AOAH-IT1, LCE6A, LOC343052, LOC286190, C7orf57, UPP1, MPLKIP, SDC2, TEX47, LOC100506895,
SEC22B, LOC100505951, LOC100505932, TMEM243, DMTF1, PSKH2, LRRCC1, XKR9, RIIAD1, HECW1, SMCP, LOC100506289, KIAA0087, CDK13, ABCB1, COXFA4, BBS9, SPINT3, SPMIP4, RDH10, YAE1, UBE2W, LY96, RPL7, LACTB2,
SPMIP7, AVL9, TBX20, PSPH, HEY1, TMEM70, ELOC, SNORA15, SUMF2, CCT6A, PHKG1, IL6R, TRG-AS1, CHCHD2, PI15, NIPSNAP2, MAPRE3, HJV, DPY19L2P1, SNX27, POLR3GL, BAZ1A, NUPR2, SPRR1A, LOC646762,
TXNIP, ANKRD34A, STAU2-AS1, BET1, CELF3, NPVF, LOC646999, KCNS2, POP1, RASGRF1, IVL, CYCS, PEX11B, RBM8A, GNRHR2, NDUFAF6, LIX1L, RPTN, LOC100131107, TCHHL1, TCHH, TP53TG1, GDAP1, DPY19L1, TXNDC16,
EPDR1, S100A11, MIR548N, DPY19L1P1, ZNRF2P2, CCDST, PGLYRP3, DPY19L2P3, NT5C3A, RP9, KCNN3, CENPO, TAX1BP1, MIR3150B, MIR3150A, LOC286149, LOC100506538, CERS2, CDC42SE1, MIR550A3, MIR5681A, MIR5681B, FLG2, POU6F2-AS1, LOC401324,
FERD3L, CNBD1, STAU2, MIR550A2, MIR550B2, ZNRF2P1, MATCAP2, FAH, STEAP4, SRP54, ADAM22, TDRKH, LINGO4, MRPL9, RORC, SRP54-AS1, MRPS17, IGBP1P1, ITGA10, CRNN, ZNF713, LINC02906, LINC00997, ATL1, ANXA9,
CLDN12, SFRP4, TP53INP1, ANLN, C1orf56, BNIPL, POM121L12, MINDY1, TUFT1, PRUNE1, SCNM1, TNFAIP8L2-SCNM1, LYSMD1, VPS72, TMOD4, TIPE2, NDUFS6, IL7, MIR554, MRPL36, PIP5K1A, PLEKHF2, LOC100130301, RUNDC3B, DOCK3,
ZPBP, FKBP9, PSMB4, C2CD4D, RALYL, RFX5, PI4KB, LOC100507670, ZNF687, SRI, CGN, PKIA, ZC2HC1A, FAM177A1, FZD1, VPS50, LCE1A, GNG11, GNGT1, LOC100132111, TAC1, DBF4, ABCA13, SLC25A40, MLLT11,
SEMA6C, SAMD9L, LINC01298, ANKRD35, PDK4, GABPB2, PSMD4, ATP8B2, SKAP2, SGCE, SELENBP1, LCE5A, CRCT1, PEG10, ASB4, AQP10, MIR5708, RP9P, DCAF4L2, FABP9, CALCR, PMP2, KPRP, PDP1, MIR378D2,
FABP4, LCE1B, PHF14, CFAP418, SEPTIN14, HEPACAM2, NACA4P, CASD1, MIR489, MIR653, KBTBD2, SAMD9, S100A10, NXPH1, PIAS3, NIPAL2, CDC14C, NUDT17, LOC541472, IL6, RNU6-10P, CDCA7L, STMN2, GTPBP10, MIR4652,
TFPI2, ASNS, HAX1, FKBP9P1, UBAP2L, TMEM64, LORICRIN, MIR4787, KPLCE, LCE4A, LTAP1, CFAP141, HDAC9, LCE1F, LCE1D, LCE1E, LCE1C, CDK6, CRISPLD1, COL1A2, LOC100506351, LCE2A, HRNR, CYP51A1-AS1, STEAP1B,
SMARCC1, LCE2C, LCE2B, LCE2D, IQCF6, IQCF4P, IQCF5, IQCF2, IQCF3, CFAP69, GRM2, TEX264, CADM2-AS2, PRR9, MIR190B, STEAP2, STK3, CADM2, LOC100288748, TPM3, GPR62, ATXN2L, KIF9-AS1, PCBP4, ABHD14B,
POLR3C, KLHL7, PARP3, IRX2, ETV1, RBM6, IQCF1, PPP1R9A, CRTC2, IRX2-DT, DENND4B, DCAF1, VIRMA, ABHD14A, IGF2BP3, RMDN1, CSPG5, RAD54L2, APEH, NUP42, CCNE2, GPNMB, MALSU1, RRP9, PEX1,
MGC16142, FSBP, ABHD14A-ACY1, FAM133B, SP4, RBM15B, DHX30, MANF, AMIGO3, RNF123, MST1, SETDB1, LRP12, OSR2, CCDC12, MON1A, NBEAL2, LOC100506178, ACY1, RPL29, NRADDP, SETD2, LINC00696, DUSP7, DPY19L2P4,
WWP1, MAP4, KLF10, QRICH1, MACC1, SLC39A1, SCAP, ANKIB1, MIR1226, ZNF589, RAB13, JTB, CREB3L4, RBM48, RPS27, RBM5, STEAP1, RBM5-AS1, VPS13B, IRX4, KLHL7-DT, ELP6, BSN, POC1A, ZMYND10,
FLJ45248, MTERF1, CALB1, MACC1-AS1, DECR1, MIR3151, IP6K2, GATAD1, TOPAZ1, TCAIM, THEM5, KRIT1, PRSS42P, BAALC-AS1, PRSS46P, PRSS45P, TMEM89, WFDC6, CYB561D2, SHISA5, MIR711, COL7A1, UQCRC1, UCN2, P4HTM,
PRSS50, GMPPB, NPRL2, MIR1285-1, TMEM115, RASSF1, HPVC1, MST1R, MIR1183, SLC26A6, PON2, MIR4443, CAMP, RBM12B, PON3, TTC6, ERVW-1, MIR548A3, NBN, TMIE, PON1, TMEM67, PER3P1, CIBAR1, FP6628,
PTPN23, IP6K1, CDHR4, RHOA, GPX1, PFKFB4, HYAL1, ZNF35, KIAA1143, KIF15, ZNF501, ZNF502, INTS8, INKA1, MIR5193, KLHL18, UBA7, BAALC-AS2, LELP1, AKAP6, DAG1, HYAL2, BSN-DT, OSGIN2, C3orf62,
ARIH2, STGC3, MIR4271, KIF9, ZNF197, NICN1, AMT, TCTA, C3orf18, TUSC2, USP4, ARIH2OS, HEMK1, PTH1R, NME6, MIR875, DALRD3, WDR6, MIR425, NDUFAF3, MIR191, IMPDH2, MIR599, PABPC1, TRAIP,
PRKAR2A, MIR4793, CELSR3, NCKIPSD, QARS, MIR5680, USP19, CISH, CAMKV, LAMB2, TTLL7, CACNA2D2, NECAB1, TREX1, SLC25A20, SPINK8, RPS2P32, ATRIP, TRA2A, RBM12B-AS1, MIR2115, PRKAR2A-AS1, THEM4, RPGRIP1L, SEMA3F-AS1,
LSMEM2, SEMA3B, NAA80, HYAL3, IFRD2, LOC100506098, MYL3, LINC00534, MAPKAPK3, POGZ, ALS2CL, RRM2B, TMEM42, MIR564, AZIN1, ZKSCAN7, IHO1, GNAI2, LIMD1, MIR138-1, TGM4, SPRR3, ZDHHC3, RNF115, MDGA2,
SCIN, ZNF660, LOC100505921, UBR5, ULK4, EXOSC7, LOC100506753, LINC01446, ANO10, LARS2-AS1, SLC6A20, FBXW12, CDC25A, CXCR6, C8orf88, FYCO1, LAMB2P1, TMA7, LRRD1, BARHL2, SLC38A3, GNAT1, CRIPTO, CCR3, MIR1302-6,
POLR2K, LIMD1-AS1, ANGPT1, SACM1L, LARS2, ATP6V1C1, ATP11A, PDZK1, CD160, SNORD93, SNX31, LRRC2, SEMA3F, ZNF852, ZNF445, PRPS1L1, EGFR-AS1, ABHD5, LOC100132146, FBXO43, C3orf86P, LOC100506319, GPHRA, COX6C, SPAG1,
MIR566, CCR9, CCDC51, PLXNB1, CCR1, RNVU1-7, NBPF11, CRPPA, LZTFL1, EGFR, MEOX2, ANKMY2, CCRL2, CCR2, CCR5, CCDC71, KLHDC8B, CIMIP7, HYCC1, NUP210L, RNF19A, LOC100506633, LTF, RTP3, TOMM7,
ANKRD46, EFR3A, RGS22, OC90, PDE1C, SNRK, SNRK-AS1, C8orf34, CFAP418-AS1, HNF4G, MIR1273A, NGLY1, CLEC3B, TOP2B, THSD7A, HADHB, AZI2, BZW2, CMC1, HHLA1, ODF1, OXSM, GLCCI1, VWDE, MIR5698,
LINC00692, LCORL, XCR1, POLR1F, CRPPA-AS1, FAM221A, MIR3146, NCAPG, TSPAN13, SOSTDC1, EEIG2, MIR4442, AHR, TMEM158, MTURN, KCNV1, ARL4A, CDCP1, SEC61G, TRAK1, CLK2P1, RAPGEF5, CCDC126, ZCWPW2, AGR2,
SPRR2G, SPRR2C, SLC4A7, MIR4471, ABRA, MYO10, SPRR1B, CTBP1-DT, CTNNB1, RPL36P20, LOC100130872, TSG1, GASK1A, TMEM196, GEMIN2P2, LRRC72, THRB-AS1, CNOT12, MYRIP, FAM184B, LOC100133461, MOBP, MAEA, POMGNT2, MIR30B,
CYP8B1, RIMS2, MIR30D, CTBP1, CTBP1-AS, RBMS3, MIR378D1, CCDC13-AS1, CCDC13, SNORA6, SNORA62, RPSA, GATAD2B, KRABD1-AS1, KRABD1, ROPN1L, DCAF16, ZNF662, MIR4792, TRHR, NEK10, ZBTB47, CCK, LYZL4, MIR4275,
CMTM6, MED28, KLHL40, HHATL, RARB, NKTR, SS18L2, SEC22C, VSTM2A-OT1, ACKR2, APRG1, HIGD1A, LDB2, USP17L30, LOC100288392, USP17L21, USP17L28, USP17L22, USP17L20, LOC650293, USP17L5, USP17L29, USP17L26, USP17L27, USP17L24,
USP17L25, HMX1, USP17L19, USP17L17, USP17L15, USP17L13, USP17L12, USP17L11, USP17L10, USP17L18, FAM90A26, USP17L9P, USP17L6P, LINC00693, AFAP1-AS1, C1GALT1, UBE2E2, ENY2, SLC25A38, EPHA7, CRMP1, ZNF620, ZNF619, RPL14, ZNF621,
RPL15, NKIRAS1, NR1D2, NUDCD1, DYNC1LI1, SLIT2-IT1, NPR3, C4orf50, LAP3, LOC100652807, EIF1B-AS1, EIF1B, STK31, LINC01085, CSRNP1, TTC21A, ENTPD3, ENTPD3-AS1, ZBED11, FGFBP1, LINC00691, GOLGA4, BST1, XIRP1, DSTNP4,
TMEM74, UBE2E1, CD38, FBXL5, LOC100130503, GORASP1, RETREG1, FGFBP2, TMEM106B, CMBL, MIR128-2, VIPR1, LOC391636, TADA2B, TAPT1-AS1, GRPEL1, UBE2E2-DT, THRB, TBC1D14, ARPP21, AFAP1, CX3CR1, EPM2AIP1, MLH1, WDR48,
SLIT2, CC2D2A, WFS1, CCR8, RAB28, BASP1-AS1, NKX3-2, ITGA9, LINC01097, UVSSA, LINC01096, DRD5, STT3B, STAC, LRRC3B, MARCHF6, JAKMIP1, EOMES, ACVR2B, OSBPL10-AS1, LOC100505912, TAPT1, SLC2A9, FBXL2, HSP90AB2P,
EXOG, AGR3, RGS12, LOC100129931, CFAP184, ACOX3, GABRG1, CLRN2, PROM1, COX7B2, QDPR, EVC, HGFAC, LOC285484, UBP1, CNOT10, OXR1, PPP2R2C, CPZ, ZNF622, TMED11P, ADGRA3, FLJ35816, SPON2, SLC34A2,
CPEB2, EBLN2, LRPAP1, GADL1, MYD88, CMTM7, GBA3, MIR26A1, TRMT44, WDR1, TGFBR2, DOK7, CPEB2-DT, LOC100505718, LRRFIP2, KLHL38, GAK, DROSHA, LINC00536, OXSR1, ACAA1, ADRA2C, GRIK2, EVC2, CTDSPL,
KCNIP4, PSAPL1, GPR78, MIR2113, PPP4R2, TMEM175, RNF212, MIR218-1, MIR548I2, LINC00955, MIR3138, LOC389199, VILL, PLCD1, BOD1L1, MSANTD1, HTT, MIR5091, ZNF518B, ZNF718, TRANK1, SMIM20, ACVR2B-AS1, FAM86EP, SEL1L3,
STIM2, SPRR2D, CCT5, CCDC149, BAALC, TBC1D19, CPA6, DCLK3, MMS22L, SCN5A, DGKQ, DGKB, ITGA11, SCN11A, YPLR6490, ZFR, C5orf22, NOP14-AS1, LINC01587, GXYLT2, ZNF595, NCALD, MIR579, TRIM71, GABRA2,
CLNK, SORCS2, KIAA0232, NOP14, SCN10A, DHX15, MIR573, SLC75A1, LRFN5, MIR4643, CMTM8, STK32B, MIR4798, DLEC1, ADCY8, ZNF876P, MIR4274, SLC22A13, LOC729506, CPLX1, ZNF732, DSCC1, ABLIM2, GRK4, OSBPL10,
KCNIP4-IT1, MIR95, C1QTNF7, LOC100129917, CLASP2, PIGG, MIR571, TAF2, HTT-AS, BASP1, BPY2C, CDY1, TTTY17C, DAZ3, DAZ4, GOLGA2P3Y, TTTY3, TTTY4C, CSPG4P1Y, SOD3, IDUA, SLC26A1, FGFRL1, PDE6B, ADAMTS16,
GABRA4, SLC22A14, CCKAR, PCGF3, ASCC3, ABCA11P, ZNF141, STX18-AS1, CRTAP, FLJ36777, ATP5ME, XYLB, ZNF860, MYL5, ANXA13, ATPSCKMT, ZNF721, BPY2B, TTTY3B, TTTY17B, TTTY4B, CDY1B, GOLGA2P2Y, SLC49A3, MIR572,
SUSD5, PPARGC1A, LOC401177, HTRA3, SEPSECS-DT, NSD2, GPD1L, PCDH7, ADD1, MANEA, SNHG18, TMPPE, STX18, SNORD123, CRIPAK, LGI2, LOC93622, ANAPC4, NSG1, SUB1, LOC100507054, TRPS1, SEPSECS, CCR4, CFAP99,
ZBTB49, PI4K2B, MARCHF11, SH3TC1, ARAP2, SHQ1, FAM53A, RBPJ, CYTL1, LOC401176, KLHL32, LYAR, PACRGL, GLB1
